1-alkyl-2-acetylglycerophosphocholine esterase complex
Homo sapiens, Gene Ontology annotations

An enzyme complex composed of two catalytic alpha subunits, which form a catalytic dimer, and a non-catalytic, regulatory beta subunit; the catalytic dimer may be an alpha1/alpha1 or alpha2/alpha2 homodimer, or an alpha1/alpha2 heterodimer. Modulates the action of platelet-activating factor (PAF).

Identifier: GO:0008247
Synonyms: 2-acetyl-1-alkylglycerophosphocholine esterase complex; platelet-activating factor acetylhydrolase complex
Parent terms: is a catalytic complex
Aspect: cellular component
Evidence codes: EXP inferred from experiment; IBA biological aspect of ancestor; IEA electronic annotation; ISS sequence or structural similarity; NAS non-traceable author statement

Genes annotated directly (3):
- PAFAH1B1 (platelet activating factor acetylhydrolase 1b regulatory subunit 1): part of, EXP PMID:15572112; NAS PMID:15572112; ISS; IEA
- PAFAH1B2 (platelet activating factor acetylhydrolase 1b catalytic subunit 2): part of, EXP PMID:15572112; NAS PMID:15572112; ISS; IBA; 1 more
- PAFAH1B3 (platelet activating factor acetylhydrolase 1b catalytic subunit 3): part of, NAS PMID:15572112; ISS; IBA; IEA
